# ZNF764

Organism: Homo sapiens
Source: miEAA, miRTarBase mature

microRNAs (17):
hsa-miR-377-3p hsa-miR-4433a-3p hsa-miR-4450 hsa-miR-4768-3p hsa-miR-491-5p hsa-miR-496 hsa-miR-541-3p hsa-miR-5587-5p hsa-miR-5692a hsa-miR-654-5p hsa-miR-6769a-5p hsa-miR-6769b-5p hsa-miR-6801-5p hsa-miR-6857-5p hsa-miR-6884-3p hsa-miR-8485 hsa-miR-92a-2-5p
